Disease: Smith-Lemli-Opitz syndrome
Species: Xenopus tropicalis
Database: Alliance of Genome Resources disease annotations
Description: An autosomal recessive disorder of CHOLESTEROL metabolism. It is caused by a deficiency of 7-dehydrocholesterol reductase, the enzyme that converts 7-dehydrocholesterol to cholesterol, leading to an abnormally low plasma cholesterol. This syndrome is characterized by multiple CONGENITAL ABNORMALITIES, growth deficiency, and INTELLECTUAL DISABILITY.
Identifier: DOID:14692
Synonyms: 7-Dehydrocholesterol Reductase Deficiency; DHCR7-RELATED CONDITION; Hyperotosis Corticalis Generalisata Familiaris; Lethal Acrodysgenital Syndrome; Polydactyly, Sex Reversal, Renal Hypoplasia, And Unilobar Lung; RSH SLO Syndrome
Parent terms: is a steroid inherited metabolic disorder; is a syndrome; is a lipid metabolism disorder; is a Dyslipidemias; is a Multiple Abnormalities
Evidence codes: IEA electronic annotation

Associated genes (2):
- dhcr7 (7-dehydrocholesterol reductase): implicated via orthology, IEA based on DHCR7 (Hsa), Dhcr7 (Mmu), dhcr7 (Dre)
- pax6 (paired box 6): marker via orthology, IEA based on Pax6 (Rno)
